# LINC02536

Organism: Homo sapiens
Source: Enrichr library lncHUB lncRNA Co-Expression
Set type: genes whose expression correlates most with the named gene across public RNA-seq samples
Resource: https://amp.pharm.mssm.edu/lnchub/

Genes (100):
- AGO3 (argonaute RISC catalytic component 3)
- ANKAR (ankyrin and armadillo repeat containing)
- ANKRD36 (ankyrin repeat domain 36)
- ANKRD36B (ankyrin repeat domain 36B)
- ANKRD36C (ankyrin repeat domain 36C)
- ANKRD44 (ankyrin repeat domain 44)
- ANKRD61 (ankyrin repeat domain 61)
- ARID1B (AT-rich interaction domain 1B)
- ATAD2B (ATPase family AAA domain containing 2B)
- ATM (ATM serine/threonine kinase)
- BAZ2B (bromodomain adjacent to zinc finger domain 2B)
- BIRC6 (baculoviral IAP repeat containing 6)
- BRWD1 (bromodomain and WD repeat domain containing 1)
- BTBD18 (BTB domain containing 18)
- C11orf65 (chromosome 11 open reading frame 65)
- C6orf163 (chromosome 6 open reading frame 163)
- CD160 (CD160 molecule)
- CD226 (CD226 molecule)
- CD69 (CD69 molecule)
- CHD9 (chromodomain helicase DNA binding protein 9)
- CRLF3 (cytokine receptor like factor 3)
- DDHD1 (DDHD domain containing 1)
- DGKH (diacylglycerol kinase eta)
- EBLN2 (endogenous Bornavirus like nucleoprotein 2)
- FYB1 (FYN binding protein 1)
- GCNT7 (glucosaminyl (N-acetyl) transferase family member 7)
- GLIPR1L1 (GLIPR1 like 1)
- GPR18 (G protein-coupled receptor 18)
- GPR52 (G protein-coupled receptor 52)
- GPR82 (G protein-coupled receptor 82)
- HELB (DNA helicase B)
- HELZ (helicase with zinc finger)
- HYCC2 (hyccin PI4KA lipid kinase complex subunit 2)
- IKZF1 (IKAROS family zinc finger 1)
- IL5 (interleukin 5)
- INO80D (INO80 complex subunit D)
- INTS6 (integrator complex subunit 6)
- JMJD1C (jumonji domain containing 1C)
- KLRD1 (killer cell lectin like receptor D1)
- KMT2A (lysine methyltransferase 2A)
- MBNL1 (muscleblind like splicing regulator 1)
- MDM4 (MDM4 regulator of p53)
- MYSM1 (Myb like, SWIRM and MPN domains 1)
- N4BP2 (NEDD4 binding protein 2)
- N4BP2L2 (NEDD4 binding protein 2 like 2)
- NEBL (nebulette)
- NFAT5 (nuclear factor of activated T cells 5)
- NKTR (natural killer cell triggering receptor)
- NOTCH2NLA (notch 2 N-terminal like A)
- OCLM
- PAN3 (poly(A) specific ribonuclease subunit PAN3)
- PHC3 (polyhomeotic homolog 3)
- PHIP (PHIP subunit of CUL4-Ring ligase complex)
- POU5F2 (POU domain class 5, transcription factor 2)
- PUS7L (pseudouridine synthase 7 like)
- RASA2 (RAS p21 protein activator 2)
- RC3H1 (ring finger and CCCH-type domains 1)
- REL (REL proto-oncogene, NF-kB subunit)
- RICTOR (RPTOR independent companion of MTOR complex 2)
- SHPRH (SNF2 histone linker PHD RING helicase)
- SLFN12L (schlafen family member 12 like)
- SMCHD1 (structural maintenance of chromosomes flexible hinge domain containing 1)
- SMG1 (SMG1 nonsense mediated mRNA decay associated PI3K related kinase)
- SPATA31G1 (SPATA31 subfamily G member 1)
- SPDYE1 (speedy/RINGO cell cycle regulator family member E1)
- SPDYE16 (speedy/RINGO cell cycle regulator family member E16)
- SPDYE5 (speedy/RINGO cell cycle regulator family member E5)
- SPDYE9 (speedy/RINGO cell cycle regulator family member E9)
- SREK1 (splicing regulatory glutamic acid and lysine rich protein 1)
- SUMO4 (small ubiquitin like modifier 4)
- TAS2R13 (taste 2 receptor member 13)
- TAS2R19 (taste 2 receptor member 19)
- TAS2R20 (taste 2 receptor member 20)
- TAS2R30 (taste 2 receptor member 30)
- TAS2R31 (taste 2 receptor member 31)
- TAS2R4 (taste 2 receptor member 4)
- TAS2R43 (taste 2 receptor member 43)
- TAS2R46 (taste 2 receptor member 46)
- TAS2R50 (taste 2 receptor member 50)
- TET2 (tet methylcytosine dioxygenase 2)
- TNRC6B (trinucleotide repeat containing adaptor 6B)
- TRIM13 (tripartite motif containing 13)
- TYW5 (tRNA-yW synthesizing protein 5)
- USP15 (ubiquitin specific peptidase 15)
- USP34 (ubiquitin specific peptidase 34)
- USP45 (ubiquitin specific peptidase 45)
- VPS13C (vacuolar protein sorting 13 homolog C)
- WDPCP (WD repeat containing planar cell polarity effector)
- XRN1 (5'-3' exoribonuclease 1)
- ZBTB37 (zinc finger and BTB domain containing 37)
- ZMYM6 (zinc finger MYM-type containing 6)
- ZNF141 (zinc finger protein 141)
- ZNF207 (zinc finger protein 207)
- ZNF26 (zinc finger protein 26)
- ZNF292 (zinc finger protein 292)
- ZNF451 (zinc finger protein 451)
- ZNF460 (zinc finger protein 460)
- ZNF484 (zinc finger protein 484)
- ZNF518A (zinc finger protein 518A)
- ZNF808 (zinc finger protein 808)
